accumulation of giant lysosomes in kidney/renal tubule cells
Rattus norvegicus, Rat Genome Database, Mammalian Phenotype annotations

buildup of contents in lysosomes in cells of the kidney tubules

Identifier: MP:0005060
Parent terms: is a abnormal renal tubule morphology; is a abnormal lysosome morphology

Genes whose perturbation gives this phenotype (1):
- Ctns (cystinosin, lysosomal cystine transporter): PMID:35695380
